# plastid small ribosomal subunit

Organism: Arabidopsis thaliana
Source: Gene Ontology annotations
Aspect: cellular component
Evidence codes: IBA biological aspect of ancestor; IDA direct assay; ISS sequence or structural similarity

The smaller of the two subunits of a plastid ribosome.

Genes annotated directly (2):
- RPS9 (ribosomal protein S9): part of, IDA PMID:10359080; IBA
- RPS17 (ribosomal protein S17): part of, ISS PMID:2406240

Identifier: GO:0000312
Parent terms: is a organellar small ribosomal subunit; part of plastid ribosome
